Organism: Rattus norvegicus
Source: Gene Ontology annotations
Aspect: biological process
Evidence codes: IBA biological aspect of ancestor; IEA electronic annotation; IMP mutant phenotype; ISO sequence orthology; ISS sequence or structural similarity

Genes annotated directly (8):
- Ccr6 (C-C motif chemokine receptor 6): involved in, IMP PMID:14673014; IBA
- C1qbp (complement C1q binding protein): involved in, ISS; IEA; ISO
- Gas6 (growth arrest specific 6): involved in, IEA; ISO
- Il12a (interleukin 12A): involved in, ISO
- Lgals5 (galectin 5): involved in, ISO
- Slamf1 (signaling lymphocytic activation molecule family member 1): acts upstream of or within, ISO
- Calr (calreticulin): involved in, IEA; ISO
- Ccr7 (C-C motif chemokine receptor 7): involved in, IEA; ISO

Further genes annotated to more specific terms (2):
Ccl21 Spi1

GO term: positive regulation of dendritic cell chemotaxis
Any process that activates or increases the frequency, rate or extent of dendritic cell chemotaxis.
Identifier: GO:2000510
Parent terms: is a positive regulation of leukocyte chemotaxis; is a positive regulation of mononuclear cell migration; is a regulation of dendritic cell chemotaxis
Regulates: positively regulates dendritic cell chemotaxis
Child terms with annotated genes: positive regulation of myeloid dendritic cell chemotaxis (2)
